Organism: Drosophila melanogaster
Source: FlyBase phenotype annotations (phenotypic class, or the anatomical structure affected)
Further genes annotated only to more specific terms: 871

Genes whose perturbation gives this phenotype (7):
- btv (beethoven): btv<1> PMID:12642657
- da (daughterless): da<10> PMID:16168983
- Girdin (girdin): Girdin<101> (P-stage) PMID:26058848
- H (Hairless): H<E31> (adult stage) PMID:23571214
- N (Notch): N<l1N-ts1> (supernumerary) PMID:11262238; N<l1N-ts1> PMID:11262238; N<l1N-ts1> PMID:15385958
- numb (numb): numb<hs.PU> PMID:11262238; numb<hs.PU> (supernumerary) PMID:11262238; numb<15> (somatic clone) PMID:22921201
- Poxn (Pox neuro): Poxn<hs.sev> PMID:8292359; Poxn<hs.sev> PMID:11934863

Phenotype: mechanosensory sensory organ
Any sense organ that is capable of some detection of mechanical stimulus that is part of sensory perception.
Identifier: FBbt:00005156
Parent terms: is a sense organ; part of mechanosensory system
Child terms with annotated genes: mechanosensory chaeta (795); chordotonal organ (122); scolopidium (23); auditory sense organ (23)
